Organism: Homo sapiens
Source: Gene Ontology annotations
Aspect: molecular function
Evidence codes: IBA biological aspect of ancestor; IEA electronic annotation

Genes annotated directly (2):
- CYP11B2 (cytochrome P450 family 11 subfamily B member 2): enables, IEA; IBA
- CYP11B1 (cytochrome P450 family 11 subfamily B member 1): enables, IBA

GO term: corticosterone 18-monooxygenase activity
Catalysis of the reaction: corticosterone + reduced adrenal ferredoxin + O2 = 18-hydroxycorticosterone + oxidized adrenal ferredoxin + H2O.
Identifier: GO:0047783
Synonyms: corticosterone 18-hydroxylase activity
Parent terms: is a oxidoreductase activity, acting on paired donors, with incorporation or reduction of molecular oxygen, reduced iron-sulfur protein as one donor, and incorporation of one atom of oxygen
